Organism: Homo sapiens
Source: MSigDB 2026.2.Hs, GO cellular component

Members (107):
ALYREF, AQR, ARMC7, BCAS2, BUD13, BUD31, CACTIN, CASC3, CDC40, CDC5L, CRIPT, CRNKL1, CWC15, CWC22, CWC27, DDX23, DDX41, DDX5, DHX16, DHX35, DHX38, DHX8, EFTUD2, EIF4A3, ESS2,
FAM32A, FRG1, GPATCH1, GPKOW, HNRNPA1, HNRNPA1L2, HNRNPA1L3, HNRNPA2B1, HNRNPA3, HNRNPC, HNRNPF, HNRNPH1, HNRNPK, HNRNPM, HNRNPR, HNRNPU, ISY1, LSM2, LSM3, LSM7, MAGOH, MTREX, NKAP, PABPC1, PHF5A,
PLRG1, PNN, PPIE, PPIL1, PPIL2, PPIL3, PPWD1, PRKRIP1, PRP4K, PRPF19, PRPF6, PRPF8, RALY, RBM22, RBM44, RBM48, RBM8A, RBMX, RBMX2, RNF113A, SART1, SCNM1, SF3A1, SF3A2, SF3A3,
SF3B1, SF3B2, SF3B3, SF3B4, SF3B5, SF3B6, SLU7, SNIP1, SNRNP200, SNRNP40, SNRPA1, SNRPB, SNRPB2, SNRPD1, SNRPD2, SNRPD3, SNRPE, SNRPF, SNRPG, SNRPGP15, SNRPN, SNW1, SRRM1, SRRM2, SRSF1,
SYF2, SYNCRIP, TFIP11, U2AF1, WDR83, XAB2, ZCCHC8

Set: GOCC_CATALYTIC_STEP_2_SPLICEOSOME
catalytic step 2 spliceosome
Exact source: GO:0071013
